# chitin catabolic process

Organism: Nakaseomyces glabratus CBS 138
Source: Gene Ontology annotations
Aspect: biological process
Evidence codes: IEA electronic annotation

The chemical reactions and pathways resulting in the breakdown of chitin, a linear polysaccharide consisting of beta-(1->4)-linked N-acetyl-D-glucosamine residues.

Genes annotated directly (1):
- CTS1 (chitinase): acts upstream of or within, IEA

Identifier: GO:0006032
Synonyms: beta-1,4-linked N-acetylglucosamine catabolic process; beta-1,4-linked N-acetylglucosamine catabolism; chitin breakdown; chitin catabolism; chitin degradation
Parent terms: is a aminoglycan catabolic process; is a chitin metabolic process; is a glucosamine-containing compound catabolic process
